medulloblastoma WNT activated
Rattus norvegicus, Rat Genome Database disease ontology annotations

A medulloblastoma that is characterized as a molecular subtype by activation of the WNT pathway and TP53 mutations may be present or absent.

Identifier: DOID:0080702
Parent terms: is a medulloblastoma
Evidence codes: ISO sequence orthology

Genes annotated directly (22):
- Tert (telomerase reverse transcriptase): ISO from ClinVar PMID:23348503
- Kdm6a (lysine demethylase 6A): ISO from ClinVar PMID:22722829
- Arid1a (AT-rich interaction domain 1A): ISO from ClinVar PMID:21163964
- Cic (capicua transcriptional repressor): ISO from ClinVar PMID:21817013
- Nsd2 (nuclear receptor binding SET domain protein 2): ISO from ClinVar PMID:23823660
- Ptch1 (patched 1): ISO from ClinVar PMID:21163964
- Ctnnb1 (catenin beta 1): ISO from ClinVar PMID:10213482
- Rad21 (RAD21 cohesin complex component): ISO from ClinVar PMID:25006131
- Tp53 (tumor protein p53): ISO from ClinVar PMID:10411893
- Crebbp (CREB binding lysine acetyltransferase): ISO from ClinVar PMID:22722829
- Ddx3x (DEAD-box helicase 3, X-linked): ISO from ClinVar PMID:21779027
- Pik3ca (phosphatidylinositol-4,5-bisphosphate 3-kinase, catalytic subunit alpha): ISO from ClinVar PMID:15016963
- Kmt2d (lysine methyltransferase 2D): ISO from ClinVar PMID:21163964
- Kmt2c (lysine methyltransferase 2C): ISO from ClinVar PMID:21163964
- Fbxw7 (F-box and WD repeat domain containing 7): ISO from ClinVar PMID:17646408
- Gli2 (GLI family zinc finger 2): ISO from ClinVar PMID:27993330
- Rac1 (Rac family small GTPase 1): ISO from ClinVar PMID:22588877
- Smo (smoothened, frizzled class receptor): ISO from ClinVar PMID:24651015
- Arid2 (AT-rich interaction domain 2): ISO from ClinVar PMID:27993330
- Arid1b (AT-rich interaction domain 1B): ISO from ClinVar PMID:21163964
- Smarca4 (SWI/SNF related BAF chromatin remodeling complex subunit ATPase 4): ISO from ClinVar PMID:21163964
- Csnk2b (casein kinase 2 beta): ISO from ClinVar PMID:12244125
